Organism: Rattus norvegicus
Source: miEAA, GO Annotations indirect mature

microRNAs (5):
rno-miR-203a-3p, rno-miR-145-5p, rno-miR-143-3p, rno-miR-27a-5p, rno-miR-30b-5p

microRNA set: negative regulation of MAP kinase activity (GO:0043407)
